Transcription factor: ARID1B (AT-rich interaction domain 1B) (part 1 of 2)
Species: Homo sapiens
Database: TFLink, small- and large-scale evidence

Targets (5754):
TWSG1, RFC2, EIPR1, CNIH3, RELT, STX10, C4orf36, H2BC14, AP3B1, ABCB6, ZNF654, TMEM11, TOMM20, CYP2W1, RAB1B, IVD, APBB1, CYBA, FPR1, COG1, GEMIN8, TDH, JAG1, SPATA24, RNF38,
AGPAT5, RBIS, MAP3K2, CDC42, GSDME, TAB2, THADA, DHODH, ACOT13, CIMAP1B, TMEM8B, PIEZO1, C11orf98, SSPOP, AFM, ZCCHC17, NRBF2, MBD1, PRICKLE4, UBTF, PPTC7, APPL1, LZTFL1, NUDT18, CDC42EP4,
PKM, P2RX6, ARMC9, ATG13, TNPO3, TRPS1, PDE6D, ZSCAN26, RNF103, POLRMT, NOL8, SLC29A1, PKN2, UBA7, ATG16L2, ATPSCKMT, OGA, CAMTA1, PAH, CLU, HPS5, CXADR, EIF2B1, PEAK1, APOA5,
CEP170B, STMN3, SLC22A3, GATA2, LRRC45, MRO, C8A, EFEMP2, SYNPO, NPIPB2, RPS27A, AKR1A1, TUBD1, SRP54, NDUFS8, GPATCH3, KRT5, H2BC21, TRMO, MYL12B, CORO2A, TRAM1, GMPPB, TNRC18, HID1,
SGIP1, SLC6A11, KIF13B, GTF3C1, CAGE1, SH2B1, PRELID2, CDK2AP2, STARD9, ARMH3, PHACTR2, ACO1, RFT1, TRIP4, PHETA1, NDUFAB1, CHN2, TIMM29, SPNS1, NME1, COMMD6, RTTN, PTRH1, CHCHD5, APCDD1,
N4BP2L1, UCP2, METTL25, QTRT2, PARP14, MIER1, SLC41A3, STRA6, TMEM69, SLC25A23, NAA16, ZNF280A, KLF16, SACK1F, CELA2A, JAG2, IGF1, PTPN18, PTCH1, CHST1, COX16, ZKSCAN4, LOXL4, ICAM4, C5,
NOM1, NPC1, CC2D2A, MAST2, PCYT1A, KPNA4, CASP2, C18orf21, ATR, ARIH2, CNOT11, CREBRF, SNRNP48, HROB, CARM1, ACACA, GAPDH, RHOT1, CTDSP2, ATP5MF, NPW, LONP1, GSPT1, C1GALT1C1, CCDC150,
KHDRBS1, BRD3OS, NOP14, DRC10, DDX49, ZFP36L1, ZGRF1, PIGC, C5orf63, SDK2, IGF2BP1, ADPGK, DISC1, GNG7, YPEL5, PABPC1, UBE2M, BCL2L1, TXNDC17, TWNK, PPP1R42, ZFP91-CNTF, DNAJC16, MAST4, CPQ,
GSE1, USP8, DGKQ, IMPA1, HMGN1, PARD6B, UBE2L3, ZBTB14, STK32C, ZNF709, WAPL, TSNARE1, TCAIM, RSF1, TAOK1, KAZN, COX5A, DENND4A, PLAAT3, ALDH6A1, ENOPH1, COPB2, LRRC41, VAT1, GCH1,
DNAL1, DOCK2, KLF13, THBS3, AK6, AP4E1, SPESP1, TAGLN2, TECPR2, TMEM87A, CDK5, KPNA5, ADGRG7, ALDH1B1, CRADD, MEAK7, INTS5, SRGAP3, TAPBPL, IQCF2, CLIC4, ATP5MK, MSL3, TGFBR3, GNS,
RNF220, TRAPPC2B, LRP11, ARAP1, PPP2R3C, TNS2, TPI1, DAD1, SMARCA4, TCEA1, OARD1, PSTK, GPRC5C, SLC39A1, AHCY, IPO4, WDHD1, SLC22A25, SCAF8, LDLRAD4, SPRYD3, CNN3, AIRIM, MBNL1, KDM7A,
FAM220A, PTPRG, POLR2A, BLOC1S3, HYAL2, CTNNBIP1, POMT2, MARK3, RIMOC1, PPA2, MEMO1, FAHD2A, ARHGAP5, NFE2L2, YTHDF1, SUGCT, GTPBP2, FCER1A, CRLF3, SDC1, ERCC8, PTPN23, GPD2, HMX3, FLNB,
ARFGEF2, ABHD14A-ACY1, PRKCE, ZNF165, RBMS1, SEPTIN9, NAPG, ALKBH2, GARNL3, CEP95, INVS, SP3, DHX35, TMEM212, JSRP1, PHF3, SLC22A9, SLC1A4, KCMF1, FITM2, FIZ1, CARHSP1, RBM27, P3H1, ZMAT5,
MRPL27, ALYREF, NUP50, SPTAN1, GTF2H4, RO60, HSPB2-C11orf52, SNX8, CDC25C, KLHDC4, SNX29, PSMF1, GCK, MTRFR, ORAI1, SLC35G6, MAD1L1, TRPC4AP, CHD6, PCID2, TMEM41A, PELO, NME2, IKBKG, GCAT,
ACOX2, SLC35H1, UTP14C, EIF2S2, MBD2, PLPP3, PGK1, ZP1, DNAJC28, ZBTB2, ZYX, SMG1, MEAF6, MCRS1, ZNF324, CRPPA, SYNJ1, TMEM106B, MRPL16, NOXA1, KIFC3, MLF2, NHERF1, EGR1, CCDC47,
PSME1, PDCD2, DTD2, MDM2, YJU2B, TOMM20L, SLC38A2, KRR1, UBE2D4, SRSF10, SERTAD2, ANO10, TM9SF4, FTL, ARHGEF37, SLC22A23, TMEM184B, SPMIP8, STAP1, BZW1, ANKRD9, ZFAND4, GOSR2, EXOC8, HECTD1,
MYPOP, DNAI4, DNAJC25, DLGAP5, APBA2, RNF149, EMC9, SRFBP1, RB1, TMEM150B, MTA3, HOOK2, TMEM169, DPY19L4, TCF7, NUDT9, KHK, POLR3D, ZNF397, TOR2A, TBX6, SEC23A, PRTG, YWHAG, LAMB4,
IL1R1, OIP5, PANX1, SLC44A1, GJD4, ARHGAP28, APOC2, ST14, ZNF146, PIAS4, FNTB, HDAC4, TRIM7, NANP, PPARGC1A, OXNAD1, ST18, DEPP1, LAPTM4A, LRRC1, ZNF768, POFUT2, FAM222A, EIF3I, H2BC5,
BRWD1, POLG, CCNG2, GULP1, STT3A, KCP, ACTR2, ABCD1, CPSF1, CCDC142, ZNF175, PPP5C, HEXIM1, REPIN1, TMEM131, AASS, CAPRIN1, LLGL2, RAC3, PPIL2, RITA1, ERI2, CCDC97, CIZ1, EIF2AK3,
TCP11L2, TSHZ1, MCM9, KCTD15, SLCO1A2, EMC4, DDX59, STAP2, KIF20B, CREBZF, ATP5ME, TMEM50A, UBE2R2, KRTAP2-4, FAM162B, IRF6, SUGP1, ZBTB37, PRRG2, BAIAP2L1, NR2F1, FOXJ3, FAM161B, RIMBP3B, ABCC5,
BOLA1, MAPRE3, CYTH1, SLC35B1, METAP1, C19orf25, UBE2V1, ITGAE, ZNF292, GRAMD4, PLEKHA1, SMCO1, RFX1, SESN2, SCAF11, POP4, ADO, CRIPTO, TUT1, AIMP1, GXYLT1, GDPGP1, RIPK2, NUDT3, COPZ1,
TMED1, CDK8, KIAA0513, HACL1, TMEM87B, RAN, SIRT5, MARCHF4, MISO1, LARP4, ARL5A, ALG11, RASSF10, NUDT7, SRSF11, SLC25A19, VSNL1, POLH, TLCD3B, HACD1, TRAF6, ZNF251, TBC1D14, ACTR5, SHPK,
ZC3H12C, ABHD6, TARBP2, EPB41L4A, PCK2, PPARA, TMEM116, RCOR2, OAZ1, TINF2, ZMIZ1, ZSWIM7, NCOA6, ADGRF2P, SLC22A5, LSM14A, GNG5, B4GALT1, C9, TOR1A, CCDC174, DDX50, NRL, ERC1, SLC47A2,
CYB5B, RTKN, KLK10, STK4, TRMT1L, SIK3, GPR39, STK10, TYW3, PHF12, CREB3L3, GLTPD2, BRAF, DERPC, ZDHHC2, BRIP1, ZNF703, RNF44, KANK1, TUBB4B, TMC6, PIGBOS1, ZMIZ2, PBRM1, KLHDC8A,
TMSB10, SOS2, FAM174B, OSBPL8, SSU72, SRPK1, PI16, NCAPD2, GTF2H3, XBP1, MTIF2, ATP7B, GRPEL2, RUSC2, TUBA1A, CD68, MPPE1, DDX21, ACAD11, MMRN2, RBMXL1, ANXA3, AP2S1, SLC35F5, ZNF184,
MYBPHL, RGL2, SF3B1, SPECC1L, MAD2L1, GTF2H1, POLR1G, SCN9A, SUZ12, KCNIP2, NIPAL3, GALNTL5, TAF1, ZNF275, ZFAND6, ZNF740, CMTM4, HEBP1, DSC2, PAQR5, RGS5, RAP2A, SHARPIN, HDDC2, ATP11B,
MXRA7, SELENBP1, PRXL2C, GLT8D1, KDM8, TBX2, SULT6B1, RPL41, FNIP2, TTC9C, GSK3B, FAM168B, NSUN2, KCTD10, WAC, STX16, ZBTB7A, HSPG2, RALGAPA2, TFIP11, ZNF784, DCAF7, ITPRIP, BBIP1, RGCC,
OS9, TMEM102, ZNF407, TNFAIP3, ZNF331, COQ9, SYNGR4, HIBADH, VPS37C, MSANTD3, ATP8B3, ITGA1, RUNDC3A, CGN, EIF5A2, RPL36, OTULIN, NRTN, PYGO2, SIPA1, TSC22D4, ZBTB42, PARP2, ZNF517, NIF3L1,
CCDC88B, ATP8A1, ECHDC2, VMA22, SRR, ULK4, TMEM41B, WRAP53, SHC2, BLOC1S5-TXNDC5, MRPL12, DHX9, DDA1, CD2BP2, MFN2, STING1, CTDSPL2, HNRNPH1, TAOK2, UROD, CCDC92, OSGEP, FRYL, FANCA, RELL1,
SH3D19, DNAJB11, AEBP2, CALR, MARK4, ZC2HC1C, SPRED1, TTC7B, NARS2, ADTRP, ZNF843, TNNC1, NOP53, BFSP1, ENDOV, ACSM3, VPS26C, MERTK, JAK1, SMIM10, AK4, EDC4, CRB1, RNASE8, PPP2R5C,
LGALS2, SERPINA7, REL, MEIG1, AP4M1, TMEM128, TMPRSS3, HAAO, DCAF5, TSSK3, DMXL2, ZNF396, PIGQ, MTUS1, ECE1, EEF1B2, TRDMT1, DGKD, RABEP2, MVD, RAB5IF, TRIM29, SH3BGRL2, TNNI3K, ATL2,
FCMR, ACAT1, NADK, UQCRH, INTS15, KAZALD1, GAL3ST1, FBLN1, OGG1, CCR4, PARP3, SGK2, BLOC1S1, EIF3D, RCHY1, GDF5, KMT2E, PJA2, SH3PXD2B, TPP2, SH3BP5L, MGST2, SPAG9, VPS45, MRPS34,
DNAJB5, RUVBL1, MCAM, RNF207, PRR13, ING2, DNAJB1, SLC48A1, ESYT1, TXNRD3, TOP1, MLEC, ELOVL5, DR1, MYB, USP19, PDCD10, SREBF2, CHST12, H1-0, GTPBP1, CPSF3, TCP11L1, PANK2, ZFR,
SKA2, U2AF2, CECR2, RFFL, TBC1D10B, MYADM, ZC3H11D, METTL26, TMEM238, IGF2BP3, YPEL3, SLC12A5, C5AR1, HAMP, BCL2L13, PELI1, DOHH, GGCX, MED1, DDX54, ARHGEF12, NOTUM, DHRSX, ERP44, IRF1,
DYRK1A, FBXW2, TUFM, GTF2F1, HTD2, CYP27A1, UPF3A, AHSG, AAMDC, KLHL23, POP7, CFAP61, SUN2, ACAP3, TM2D3, BTBD10, PALB2, RPL18, UBXN8, PPP4R3A, COQ2, ZNF629, DNAAF19, PRKAA1, SLC35D4,
MRPS7, NCOA4, CERT1, RNF40, IBTK, C5orf15, EIF2AK2, ATXN1, CFAP418, LSM7, PPM1N, GTPBP3, OSBPL11, RHOF, GZF1, PAFAH1B1, USP12, OSGEPL1, TFG, MAPKAPK3, C19orf33, ZNF792, NF1, WRNIP1, FNBP1L,
TNIP1, ATP11A, ORC6, CBX1, IRF2BPL, EP300, NME3, PPP1R14B, RPS29, ARHGEF17, ATXN7, ANTXRL, REPS1, SNRNP70, FNIP1, RNF145, CNN2, PHKG2, NME6, DIAPH1, MUC19, CAST, IRGQ, FBXO36, ZBTB41,
LRRC9, RCSD1, VAMP8, PNKD, BTF3L4, KDM5C, PDGFB, AMMECR1L, LYNX1, KCNRG, CACNA1S, VAMP5, KANSL1L, MRPL57, TST, SLC41A2, FSD1L, ATAD3A, GFI1B, POR, SNX1, KRTAP2-3, ZNF555, MAP2K2, FKBP1A,
KLHL22, MRPL2, HEMGN, CREBL2, C6orf52, KPNA3, STEAP3, SLC7A2, USP14, RPL37, ACSF2, MFSD6, SMG7, LBX2, RAD54L, JKAMP, CCDC186, BAG3, FKBP7, TJP1, ABCC2, TTC23, WDR12, MAU2, WWOX,
USP53, TUBGCP3, CDK12, ELAPOR1, KAT6A, RHOBTB3, RRAGA, SLC17A7, LAMA5, CYP4V2, CLPTM1L, PPFIA3, MRPL46, UPK3BL1, HS3ST3B1, ATF6, HNF4G, CUEDC1, CEPT1, MYCBP2, SFRP5, PCSK4, RSL1D1, SMARCA1, C2orf42,
MS4A3, SLC27A5, OPTN, SEC16A, GPN2, USP15, ZCCHC4, NOTCH2NLA, ANKDD1B, RTCA, MECR, GNB1L, H2AC7, KDM2B, SPIRE2, C11orf91, CCNL1, SACM1L, DRAP1, PIGP, FCER2, DZIP1, SLC25A28, MAK, EEF1AKMT1,
ACOT11, ARL3, E2F3, TTC38, FAM228B, PRSS3, ITGAX, TFCP2, AMBP, RPS19, NSG1, CPEB4, ATP5F1D, SOX18, MFAP3L, WDFY3, RAD51AP2, PHF23, PSME4, SESTD1, UQCRC2, MACO1, MSL2, BEST3, USP3,
RRBP1, NDST1, USP10, ANXA8L1, CPOX, RYBP, UBE2W, CEP20, SH3BP2, FBXO31, MKKS, TLK2, SLC6A4, USP37, PYROXD2, UBE3D, IARS2, TIMM44, OTUD6B, LSP1, TMEM256-PLSCR3, MRPS17, MTARC2, NDUFB7, JAML,
CEP295, TTC5, ARID1A, CPVL, PRCC, RPGR, VOPP1, PCBP1, MYC, MYL12A, FGFR2, PIKFYVE, TRAPPC6B, GRAP2, CAPN7, FAM8A1, ICAM1, STXBP2, MAX, DNAJB4, MINDY1, EPS15, CCDC38, PTK2B, LIN28B,
VPS26B, ANP32A, STN1, NDRG1, NDRG2, RNF186, FAM168A, TNFRSF21, ARHGAP21, KMT5C, DHCR24, MISP3, SOX8, SHOC2, DNAJA1, FBXO6, PAK4, YTHDC2, FBLN2, STX18, CORO1C, NECTIN2, GLYCTK, PWP1, PKMYT1,
ABTB3, DPF3, ZFP36L2, ANKRD39, PLEKHH3, PAQR4, SPAG5, IRS1, CDC6, CLK1, WDR62, SMAD6, ATP1B3, ODAD1, TOR1AIP1, MAOA, NFKB2, MED4, GLB1, SPATS2L, ZNF772, NMRK1, MZF1, SLC60A1, WDR36,
ZBTB48, C17orf100, ANAPC2, TUT4, ZNF57, XPO5, EPB41L1, FAHD1, C8G, NOL4L, DIS3L, PPP2CA, KIRREL2, TEC, RPUSD1, EVI2B, PTP4A2, WNK1, SULT1E1, ANKRD28, AHCYL1, APRT, FOSL2, ID2, PRPF40A,
SERPINI1, SNTA1, MAF1, LYPLA2, ISCU, SPSB1, HSPB6, SMUG1, KLF15, SKP2, MTNAP1, RCAN3, NPC1L1, MMD, USP6NL, N4BP2, ATP6V1A, MTDH, CTCF, FOLR3, INO80C, CDK1, PLAT, ADGB, CCZ1,
DAZAP1, DNAAF10, VTI1A, RMI2, IST1, AGPAT1, SLC17A5, NFX1, AGPAT4, COA6, SET, HDAC11, COL16A1, MICU3, F3, ALG9, CDK5RAP3, ACAD10, MSANTD2, MRS2, PCYOX1L, PTPRF, KANSL1, ARHGEF1, DPYSL5,
NUBP1, MAPKBP1, SF3B3, LEPR, OSGIN2, CSNK1A1, NCBP3, PBX2, TLE2, TBX1, INTS9, JMJD1C, GAD1, INTS12, ZNF202, HSPA9, CABIN1, ZBTB7B, MED15, SRP68, SRBD1, JMJD6, BRD2, DCPH1, GEMIN7,
ZNG1C, INO80B, CABLES2, COPS7A, GSTCD, PRDM10, REEP5, S100A11, PALD1, VRK2, MRGBP, TGFBRAP1, SNRNP40, CSTF3, VPS13B, ACKR2, LGR4, LYN, ICAM5, PLEKHF2, TARBP1, COG6, NCOA5, EPRS1, COPG2,
ZNF770, MAGOH, TIGD3, MTCP1, COQ7, MAP3K4, CLIC1, MLLT10, MRTFB, ARIH2OS, HEBP2, CCT3, CNNM3, METTL23, NR1D1, GPT2, FOXQ1, DNAJC1, FEM1C, DENND4C, CCDC15, FASN, FDXACB1, HNF4A, IGDCC3,
TOP3B, NAPSA, RAB11FIP2, TRAPPC12, MIB2, PIN1, XPC, TMEM170B, SMYD3, SIN3B, PROSER2, TRAJ7, TMEM182, FBXO38, APLP2, ACTR3C, TOMM40, SLC26A10P, CHIT1, TSNAXIP1, FBXO4, TIRAP, EME1, CHRAC1, CLSPN,
DNAJC5, PINK1, CIAPIN1, KCTD2, ZNF337, TIGD1, GPHRB, TTC7A, PRKAB1, ZNF133, SLC6A6, G3BP2, ELL2, INPP5D, TTC32, KDM5B, STRAP, ZNF692, EHHADH, DLGAP4, ADRA1D, GLS2, DMAC2, STXBP5, BCAM,
TNFRSF12A, KDM4B, SRGAP2, CA8, SNRPA1, CUL9, TTYH2, THAP5, RPL19, FHL2, ZNF440, TMOD3, PPFIA4, SVBP, DPH3, GTF2B, TJP2, GOLM2, UBTD2, NCBP2, GCLC, CFAP298-TCP10L, ERGIC1, TGFA, ZP3,
MANBAL, FAH, ZDHHC5, CTSA, CLN3, PIK3AP1, WNT3, ITCH, GSTK1, SSX2IP, PRR11, MAPK10, TOPBP1, ADAMTS3, STX3, ATP2B4, RPAP1, CEACAM7, RPSA, AZIN1, SYNE4, CLDN6, BRIX1, MDP1, VPS13C,
LMO2, RANBP1, LCORL, SNAP47, SKIL, ITFG2, MAPK13, MED25, DUSP16, CHCHD4, AGRN, CDCA5, AGAP3, SRRT, ZNF670-ZNF695, PRPF31, IPO5, RBAK-RBAKDN, TK2, PCF11, FABP1, USP49, LDLRAP1, MAPRE1, DHRS3,
MOCS3, RNF126, PNPLA8, TBC1D13, SNAI3, LEO1, LOC645967, LSM14B, SERPINB6, CDK5RAP2, VCP, RPLP1, DNMT3B, TAF5L, GET4, FKBP8, C8orf82, IFT46, PLIN5, FGD4, SMCO4, IFT70B, ZNF705A, KALRN, ZBTB25,
CCNI, ACTR1B, ERICH6, RPA3, HPD, CLPTM1, FGFR1OP2, MAP4, UPF2, PISD, ANKS3, ARSB, STIL, OAS2, HSPE1-MOB4, HELB, GPATCH11, SSNA1, LARS1, ARMC1, THAP6, POLR1A, IL2RB, TMEM255B, AMACR,
PCCA, TANC1, PIK3CA, PROKR1, DPF1, ESYT2, NSMCE2, COPS4, INTS7, CD33, RPF1, NUP54, ITGB1, USP16, QRSL1, CLSTN1, SCO2, ACP2, HMGXB3, TRIM22, MEF2B, CTNNA2, ZCWPW1, MADCAM1, MMS19,
SUMO1, OAF, MAZ, TXNDC12, NKAPD1, OGFR, ARHGAP12, PCCB, RRM2B, SMAD2, SPAG8, CD59, TFDP1, CLOCK, FBXO48, IMMT, IL17RB, TSPAN4, POLA2, GPCPD1, HOXA4, MEF2A, VASP, TIMP1, SYNCRIP,
GRINA, PITX1, DOCK4, ISLR2, CCDC90B, KCTD21, SLC39A3, DNAAF9, AIFM3, SLC20A1, CDK3, TSLIG1, UBTD1, MTCH1, TGFBR1, DTWD1, SBNO1, ATP1B1, CBX4, TIMELESS, GPR107, KCTD11, DBT, SAXO1, SENP7,
CPED1, ZFPL1, CHST10, SLC25A38, WDR53, SERTAD3, MTRES1, ARF4, TOP2A, CAB39L, TNFRSF1A, GINS1, GSTO2, NAP1L5, PCK1, CHLSN, FAM234A, ETFB, BLOC1S6, FAM110B, JADE1, RHBDD3, NR5A2, RBBP7, NUP214,
LRRCC1, NFE2, ZNF644, PSMD9, IFT88, HES4, GOLGA4, NAA25, MED29, LRMDA, ACSL3, RUSC1, SLC25A53, IFT140, GTF2A1, ZNF646, P2RY2, PSPC1, CERK, NES, MAPK1, NBR1, NT5DC3, SLC51B, PTGR2,
GLB1L3, MCRIP1, H2AC11, IER5L, SF3A2, PPP1CC, NXT1, RNASE11, OAZ2, MRPS12, ABCD3, CNBD2, FAM53C, PRRC1, AHSP, CTPS1, CNEP1R1, DYNC1H1, ETS2, OSER1, HPCAL1, ANKLE2, ASB6, PTDSS2, IGHMBP2,
TGM2, ARRDC4, YARS1, HS1BP3, MAP3K7, ALDH3B1, KBTBD3, ITSN2, RPRD1B, CHEK2, ZNF710, CHD2, SPATA20, CCDC6, AP5S1, EPOR, ARHGAP10, CALM3, NUTM1, PGC, PLEKHM1, RAMAC, NYAP1, PRNP, OAT,
TESC, ASXL2, RADIL, LRRC27, SOWAHC, NAGPA, MCRIP2, ACTR3, TFR2, TRIM37, CELA2B, JMJD4, RABEPK, AHI1, SNAPC2, COX8A, ACRBP, DCLRE1A, ANKMY2, ELAVL1, RSPRY1, ABLIM2, NUDT16, IRF2BP1, ATP2B1,
RAB12, MRPL30, ACTL6B, FBXL5, PRPF6, ZMYND10, CDKAL1, ZFYVE27, SDF4, COMMD2, TMEM18, PPIB, ZNFX1, CYTH2, TOB1, MYL11, SPOP, PMF1, SLC25A16, UBALD2, TM2D1, LSM2, ZNF2, IFT25, MCFD2,
SACK1D, SNX21, ST13, METTL9, CA12, NBPF12, NUP58, CDC34, CDYL, MTERF3, SRF, TRIP10, ZC3H4, ZMYM5, TNS1, CHI3L2, COMMD1, CCNL2, RTL10, FBXO17, EEF2KMT, REEP6, LRRC37A3, CDHR1, TMPPE,
TM2D2, AP1G1, KLHL12, PALS1, HAT1, TFRC, MMAB, SEC24D, LAMP1, HERC1, SRRM5, ZNF561, RIMBP3, PSORS1C1, ATRAID, VSIG10, APOH, MBTPS1, SPPL2B, NCKAP1L, TCF7L2, INTS1, C11orf24, COX10, NAGS,
VMA12, GPR35, GID4, MTMR4, APC2, SCLY, CDK9, RHCE, ODAD3, DHRS12, CROCC, RASGRP3, NR1D2, SETD5, ZNF865, UBE2B, USP45, DDX41, PUM2, JAK3, MRPL39, KCTD9, ZHX1-C8orf76, HEPH, MRPL14,
MST1, ZNF775, CITED4, HSP90B1, FBXL19, PPP2R2D, MAN2C1, CFI, AGFG1, BCL7A, MGRN1, MVP, MICOS10, H1-4, CHP1, UBE2O, SHANK2, DDX55, NDUFS2, NET1, AARS1, ARHGEF28, GDF2, ETFA, VRTN,
PSD4, RNF11, ATP5F1E, SH3GL3, REV1, ZNF579, KIF12, AS3MT, SLAMF6, NIBAN1, RPL17-C18orf32, USP40, INTS13, ZSCAN31, RHD, UBE2Z, NOP16, MBTPS2, XRCC2, CCDC68, CDK19, CRAMP1, DARS1, RPS3A, NLGN2,
ANAPC13, PLA2G6, PIK3R3, HEY1, COX5B, LIG4, DNAAF3, SNRPB, SMLR1, TTLL9, CUTA, C5orf22, SAT2, BCKDK, KAT6B, DENR, PYGL, SYF2, ABCF3, UBB, SASH1, CSTF1, MPDU1, CHMP4B, CSAD,
RPL22, AUP1, TSLIG3A, ANXA4, BLTP3B, GABPB2, ZSCAN29, RBM8A, TAFA2, BRAT1, HBEGF, REXO1, CCDC93, POLE4, IVNS1ABP, KYAT1, SARS1, GNB2, VARS1, PPP6R3, AVL9, FBXO5, EHD1, GPR160, E2F5,
CCN1, DARS2, TFB1M, RPL5, MAFG, C11orf68, PSMB5, DUSP10, CSKMT, LSR, SPATS2, ZHX3, PRDX2, ERLIN2, MTG2, RPS7, TYMP, MAP2K7, SHLD2, H2BC17, ANXA2R, NCOA2, DRG2, SUPT5H, ENGASE,
MTF2, IL23A, CHAMP1, ZNF451, SNRPC, AHSA1, CCNJL, CMPK2, PPP2R3B, GGT1, TMEM177, ADAP1, XXYLT1, ZNF565, DMD, COQ6, TMEM248, CCT8, KAT7, OFD1, DEPDC4, CFAP184, TOR4A, NDUFA12, UQCC5,
JAK2, HNRNPA1, ATRN, SMCHD1, HINFP, PTPN4, PNO1, BNIP3, APOC3, ZC3HAV1, ENTPD8, TFAP4, RNF19A, TEX22, BICRAL, PTPRK, PAX8, POLR2J, RPS15, PLEKHM3, GFOD1, LRRC57, GGA3, CATSPER1, CNBP,
SDAD1, FERMT1, AFF4, TTC21B, FBXO11, HEMK2, ZFAND2A, PPM1F, SLC45A4, ADGRL1, SNAP23, SBF2, ST6GALNAC1, EVA1C, STX7, AGMAT, BCL6, MPLKIP, DCAF8, CFL2, GSTZ1, CGGBP1, YPEL2, TAF4, VWA8,
SAV1, PPM1A, MOB1A, CNOT7, FZD4, SLC13A5, ACYP2, ZFYVE21, TSPYL4, GSR, GAN, NEMP2, CHID1, NECAP2, COQ3, PRR14, HHIP, ANKRD1, AGAP6, ZHX2, KIAA0586, NISCH, BMPR1A, ISG20, MZT2B,
PHC2, SKIDA1, ENSA, CMC4, TMEM156, USF2, GEMIN5, AURKA, RCOR1, NUSAP1, SLC25A51, METRN, NMB, TIMP2, USP2, CAP1, SERTAD1, PIK3C2B, PEBP1, TOE1, RPH3AL, ATP6V0A1, ZNF473, PBX1, MS4A6A,
HDHD2, TRMT112, SUGT1, NEK8, WIPI2, KMT5A, SACK1A, WT1, SLC26A4, PTRHD1, SOST, SLC39A11, SLC41A1, TUBA1B, MICU2, ESR2, TOR1B, PIPOX, RNF183, WDR20, RETREG2, SPRR2D, ZSCAN30, NUCB2, FNBP4,
SLC18B1, KIF11, DCAF16, SLC7A10, PFN4, SRRM2, UBFD1, VWA1, CAPN11, FASTKD3, GSKIP, ZNRF2, TAX1BP3, BMPR2, SH2D5, CLTB, ART5, ADGRG3, ATP5F1C, MCCC2, NUMB, ENO3, SEC22C, RBP4, CAPN12,
LRTOMT, C19orf38, CLCN3, CBX3, TMIGD3, PTP4A1, CBX5, CSTPP1, C11orf21, RYK, CEP85, ZBTB17, ARAP3, ABCB9, FPGT, ANAPC16, TRIM11, CCM2L, RREB1, HSCB, SLC16A6, TMEM256, RIN3, SDHAF2, FAM124B,
TMEM268, FCAMR, PDCD6IP, TSEN15, DCTN4, NEK10, UNC13B, MIEF1, LETM2, LDLR, DUSP3, SYNGR3, MYG1, ATF7, INHA, RSRP1, CCDC191, DEPDC5, SMARCC2, WDR5B, STX16-NPEPL1, XPOT, MATCAP1, FUBP1, BAG2,
CISD2, RASAL2, SSUH2, COG4, CTU2, H2BC3, SLC22A4, ANAPC5, CCDC57, PHC3, TAF6, CUL3, LIMCH1, NAIF1, SAMSN1, RNF121, USP5, ACTB, HNRNPF, ABCG5, HMG20A, RASSF5, PDAP1, BAHCC1, ALOXE3,
RANBP10, CRYL1, KDM4A, SAMHD1, WASF2, CBFB, GSAP, PLCD1, EPHX2, ADIPOR2, MECOM, FANK1, BICDL2, CCDC40, PTPA, PELI3, CSGALNACT2, PEDS1-UBE2V1, GPX3, KIF7, ZNF621, GUCD1, F5, G6PC1, SOS1,
KLHL9, TAF2, KCNQ4, AHSA2P, RCCD1, YIF1A, USP42, KEL, KRCC1, DROSHA, GFI1, TPT1, PDE12, ZNF19, WDR25, PRR36, SUB1, FCRLB, PRPF4, TMEM70, PSMA3, A1CF, RIC8B, EIF4A3, DLG2,
GDF15, NT5DC4, USPL1, DGLUCY, PSMD12, FBXO16, LYPLA1, CCDC88C, ARFIP1, LEPROT, FAM89B, MTG1, ABL1, ARL6IP6, TSC1, FOXN2, SESN1, LONRF1, SMPD2, RNFT2, DNAJC27, INTS14, SSBP3, SMIM13, NUP107,
SAE1, GRK4, TENT4A, ARL15, FGA, MICALL2, FMO5, H2AZ1, STAG1, PPT2, CITED2, UBR4, XKR9, PAPSS1, NXN, MTERF4, CD7, KLHL6, NFIL3, ADCK5, CIAO2B, TSTD3P, STARD4, MAD2L1BP, CHMP1A,
RPS8, FERRY3, SF3B6, CTNNB1, UMAD1, ODC1, DEPDC1B, SLC25A37, TCP1, STIP1, CTSB, GPR146, NT5DC2, IFT52, OTUD7B, SINHCAF, SH3PXD2A, ACAA2, LETMD1, TBC1D22A, TCTA, TMEM181, C1orf53, CFAP20, C2CD3,
IWS1, RBM48, HAUS8, CFDP1, RMDN1, VPS16, LTBP1, ANKLE1, MARS1, MIOX, AP3D1, EXOC2, SLC2A8, CROT, FBL, FKBP2, MAP3K12, LSM5, CLDN16, EGR3, LYL1, GPNMB, TMEM200B, RGS9BP, PDXK,
ARL16, GAS2L1, RPS27L, SCMH1, GIPC2, EIF4EBP3, C18orf32, ARL2-SNX15, CTH, TRUB2, KIF1B, SLC25A12, SF3B5, NOD2, OLA1, TMEM9, PEX39, ZCCHC14, SEC61A1, C2orf15, SLC27A4, MBD3, ENPP7, TLE1, TRMT5,
GTF2E2, COG5, ZBTB35, PPP1R12C, MYDGF, DOCK7, PRKAR1A, SKP1, NEK1, EMC6, HADHA, CASS4, TPST1, NEK6, RSRC1, IPO8, MZT2A, AKAP13, HK1, RRP7A, SLC25A11, TPRKB, RAB1A, NAB2, BIN1,
IL6R, TBC1D22B, P4HB, PIP5KL1, TSPAN10, RMDN3, MTOR, IRF9, FUOM, JMY, TXNDC2, R3HDM1, CNOT6, NBPF1, ITGA7, SETD1B, FBXO22, MVB12A, STAU1, IFNGR1, S100A4, TMEM266, ADAT3, ZSCAN2, ITM2B,
WDR77, HNRNPA3, ASF1B, C1orf105, CKLF, SLC38A7, SLC49A4, CLYBL, DDI2, BPTF, MANBA, TNPO1, THTPA, THOC7, IL18R1, UBA5, SRSF3, NDUFS3, TIMM13, NCDN, ISYNA1, CLP1, TANGO2, CYCS, HNRNPA2B1,
ZNF622, RAB23, LGALS8, SLC20A2, RBM17, ARL6IP1, MYO19, TCTN1, PSME3IP1, FCF1, PON2, ENTPD7, SLC22A13, PRKCZ, SAMM50, BCL2, SEC62, EEFSEC, ANPEP, FHL3, KANSL3, USP36, PLXNC1, UBR5, HNRNPC,
MCOLN1, COMMD4, CCZ1B, THEM4, CMSS1, PRDM4, DYNC2I1, TMEM39A, PPP1R8, DTL, CATSPERD, MON2, C4BPB, HES1, ZC3H14, STAT1, GSTA4, CLMP, CPB2, STK16, NSL1, TSPAN14, GNAI3, SPEG, EXOSC3,
PRPF38B, CEP19, CEBPB, LCOR, DCAKD, TSEN54, DOCK5, LRRC14, TOLLIP, SULT2B1, YWHAZ, CSNK1G1, SLC38A5, CEBPG, IER5, C2orf92, INSIG2, UBE2D3, UBE2H, SLC39A14, CHERP, CRAT, PPP2R5B, OGFOD3, NFYA,
SH3BP1, SWSAP1, PRSS27, PRSS23, BBX, COX20, ABI2, C8orf74, DGKG, POLR1B, NFIA, UNC5CL, SSC5D, RRS1, ADAM9, RAF1, CHMP4A, RAD51AP1, CDC40, TBC1D5, PPIP5K2, MEF2C, UNK, FBXO21, CASP9,
TGIF2-RAB5IF, H1-2, TXNIP, SEC23IP, ZDHHC11, CLEC16A, ZNF878, DCAF6, ALDH5A1, NUP210, CREB3L4, ERF, AZGP1, NIPSNAP1, EIF4EBP1, ACY1, SCN4B, PIP4P1, CALM1, CACNA1D, ZNF101, XPO7, NGEF, SLC36A1, GGA1,
DRAM2, MINDY2, LYRM4, XYLB, SAMD4A, HEATR3, TMX2, SDE2, TFAM, FUZ, CYLD, PANK1, COPS6, TCIM, C11orf96, STK26, NUP85, KRABD3, NEDD8-MDP1, EML4, PEMT, TRA2B, AFG3L2, XRCC4, RNASE4,
EOLA1, APOA4, TRAPPC8, CYB5A, PRDX5, LRP2BP, MBOAT4, DPP8, ESRP2, PDHX, DNAJA2, ATXN2, MPST, ARHGEF11, EFNA3, SYCP2, USP48, NIP7, ASPH, ACAA1, TACC1, WDFY2, NDUFS6, COCH, ARID4A,
ZFHX2, GRAMD1A, PIK3R2, PACS1, CCRL2, WWTR1, TRMT61B, FERMT3, SS18L2, KLF10, SMYD5, SFXN4, ROR2, RAB4A, EDN1, SLX4IP, SNRPA, CFLAR, CANX, TDRKH, PRKDC, STK11IP, EFNA2, RRM2, TRPV2,
ANXA2, RNPEPL1, TGIF2, SNRPD3, DEXI, EPHA2, ATXN7L1, SEC61A2, ATP6V1E2, UBALD1, FYTTD1, ZBTB6, ACHE, FRY, PPP1R12B, GINS3, MOGAT1, ATG14, MYBL2, ATAD2B, SPINT2, NCAPG, CHCT1, LYST, RELN,
STX6, RHPN2, AGPS, HMOX1, LRPPRC, NEURL2, GTF3C3, RANBP3, IL4I1, IARS1, GMCL1, DRC4, MARCHF6, VARS2, BTK, SEH1L, CD226, ZNF689, PHGR1, GMDS, IFRD1, TCF25, OXLD1, NRG2, UBXN1,
PLAAT5, TCOF1, RAB11FIP1, PLS1, GAPVD1, NLK, CBLL1, DDR1, RHEB, ARF1, TMEM217, LCA5L, PHF20, PLSCR1, DDIT3, PLCG2, ECI1, IL6ST, HMGB1, GLB1L, TIMM23, FAM216A, RNF5, SPRYD7, PLAGL1,
ULK1, DPH6, EPB41, BAIAP2, DUSP1, PCGF5, HINT2, ZDHHC20, ATP5MF-PTCD1, TCIRG1, SLA2, CASKIN2, MED23, MRPL20, MRTFA, PLAGL2, ATP6V0D1, AIFM2, GMNN, IL33R, MON1A, SLC8A2, TMEM108, LRRC24, SNX3,
CKS1B, TMEM68, ZMYND12, SLC4A9, PYCR3, MRPL13, DYNLT1, GATM, KRT18, MYO1B, PCGF3, CYB5R3, H2AC6, MRPS9, GNG4, PHTF2, RNMT, ADCY9, ALKBH8, NAA35, DIMT1, NOB1, PHYH, BHLHE40, APOBEC3C,
COIL, BLCAP, FCGR3A, RXRA, ENTPD2, ADAMTS10, GIT2, APAF1, CSE1L, SYDE2, PLCD3, PARN, TMEM51, HYAL3, MICAL2, PGD, PSAT1, XPA, TRAPPC6A, IFT80, SATB2, MAGOHB, GDAP1, CHKA, ADNP2,
ADRA1A, VCL, BMS1, RAG1, WDR1, KCNG3, NOXO1, HSPD1, VEZT, FAM217B, ZRANB3, GPRIN2, HTATIP2, IRF2, PTER, METTL14, POGLUT3, LMBRD1, HMGN4, EIF4A2, PRRT1, ZNF576, SLC33A1, CAPG, DUS4L,
IFT122, AFP, NFKBIE, RHOB, PRADC1, DCAF11, BKGD, TLCD1, TBL1XR1, SPAG17, TKFC, ZCCHC7, DNALI1, METTL1, BABAM2, LYSET, SERPINB1, PREP, DERL2, NKD1, RAB5B, PDXDC1, ZDHHC6, MIER2, ZEB1,
DHX33, MGAT1, WDR19, DVL3, GALM, PRKCH, ELP2, RPS16, TWF2, MED26, SHB, MAK16, PRIMPOL, APOA1, PSMD1, AGAP4, CLIP1, SETD9, PHF19, APLF, DLEU1, DMTF1, LDHD, DDIT4, TAF12,
CTTN, DGKA, NSMAF, BRD7, CCDC88A, MYSM1, ACOX1, IMP4, CABP5, DDX42, MYL6B, HSD11B2, COXFA4, RFX3, ZEB2, PAAF1, NEMF, MTMR10, MARCHF2, DCXR, OSBPL9, DNAJC25-GNG10, CYB561A3, BTBD19, MPC1,
RRAGC, CAPRIN2, RBM33, IDH1, DEF8, MPC2, KLHDC8B, ARHGAP6, MBTD1, DBP, RPL7L1, SSR1, CCDC70, SEC14L1, PDE4A, C1QTNF6, DEMA1, APIP, CREB3, FAT1, PNPO, PSMA7, ANXA9, FASTKD5, ZBTB4,
INF2, UTRN, UBE2G1, FPGS, NR2F6, NEURL4, EIF3A, RAPGEF2, ERAL1, SH3GLB1, SP8, ADIPOR1, C14orf119, DDX11, DIO1, GLS, F8, USP22, CACNA1A, PLXNB1, ITGB8, CA1, TMEM260, ERI1, BIRC5
